FYN (Homo sapiens): relations recorded in MSigDB transcription factor motif sets

FYN has its expression controlled by ALX1; CDC5L; CUX1; ELK1; ETS1; ETS2; FOXD3; FOXF2; GFI1; LEF1; LMO2; MAZ; MYB; MYOD1; PAX4; POU6F1; SPI1; STAT6; TCF3; TRAF4; VSX1.